Organism: Homo sapiens
Source: Harmonizome dataset PFOCR Pathway Figure Associations 2024
Set type: pathway
Association: protein-pathway associations extracted from figures in published literature
Measurement: association by literature curation

Genes (12):
- ADIPOR2 (adiponectin receptor 2)
- STAT3 (signal transducer and activator of transcription 3)
- ADIPOR1 (adiponectin receptor 1)
- VCAM1 (vascular cell adhesion molecule 1)
- IL6 (interleukin 6)
- LEPR (leptin receptor)
- SOCS3 (suppressor of cytokine signaling 3)
- JAK2 (Janus kinase 2)
- ICAM1 (intercellular adhesion molecule 1)
- AGRP (agouti related neuropeptide)
- POMC (proopiomelanocortin)
- TLR4 (toll like receptor 4)

Gene list: PMC10742113__F1
Comparative signaling pathways mediated by adiponectin, leptin and resistin (Pathway Figure Optical Character Recognition, )
Study: PMC10742113
Link: https://pfocr.wikipathways.org/figures/PMC10742113__F1.html
